C1-set domain containing
Homo sapiens, HGNC gene groups

C1-set domains are classical Ig-like domains resembling the antibody constant domain. C1-set domains are found almost exclusively in molecules involved in the immune system.

Identifier: HGNC group 591
Parent terms: subgroup of Immunoglobulin superfamily domain containing

Members (42):
- B2M (beta-2-microglobulin)
- FCGRT (Fc gamma receptor and transporter)
- HLA-DQB2 (major histocompatibility complex, class II, DQ beta 2)
- IGLL5 (immunoglobulin lambda like polypeptide 5)
- HLA-DRB5 (major histocompatibility complex, class II, DR beta 5)
- HLA-DPA1 (major histocompatibility complex, class II, DP alpha 1)
- AZGP1 (alpha-2-glycoprotein 1, zinc-binding)
- HFE (homeostatic iron regulator)
- CD1A (CD1a molecule)
- CD1E (CD1e molecule)
- IGLL1 (immunoglobulin lambda like polypeptide 1)
- HLA-DPB1 (major histocompatibility complex, class II, DP beta 1)
- HLA-G (major histocompatibility complex, class I, G)
- HLA-DMB (major histocompatibility complex, class II, DM beta)
- CD1C (CD1c molecule)
- TAPBPL (TAP binding protein like)
- MICA (MHC class I polypeptide-related sequence A)
- SIRPA (signal regulatory protein alpha)
- HLA-C (major histocompatibility complex, class I, C)
- HLA-E (major histocompatibility complex, class I, E)
- HLA-DOA (major histocompatibility complex, class II, DO alpha)
- HLA-DQA1 (major histocompatibility complex, class II, DQ alpha 1)
- MR1 (major histocompatibility complex, class I-related)
- HLA-DRB4 (major histocompatibility complex, class II, DR beta 4)
- HLA-DQA2 (major histocompatibility complex, class II, DQ alpha 2)
- HLA-B (major histocompatibility complex, class I, B)
- HLA-DMA (major histocompatibility complex, class II, DM alpha)
- HLA-DRA (major histocompatibility complex, class II, DR alpha)
- TAPBP (TAP binding protein)
- HLA-DRB3 (major histocompatibility complex, class II, DR beta 3)
- HLA-DQB1 (major histocompatibility complex, class II, DQ beta 1)
- CD1B (CD1b molecule)
- HLA-DOB (major histocompatibility complex, class II, DO beta)
- SIRPB1 (signal regulatory protein beta 1)
- HHLA2 (HHLA2 member of B7 family)
- NCR3LG1 (natural killer cell cytotoxicity receptor 3 ligand 1)
- CD1D (CD1d molecule)
- MICB (MHC class I polypeptide-related sequence B)
- HLA-DRB1 (major histocompatibility complex, class II, DR beta 1)
- HLA-A (major histocompatibility complex, class I, A)
- HLA-F (major histocompatibility complex, class I, F)
- SIRPG (signal regulatory protein gamma)
